Relations of Homo sapiens RNU1-18P in curated interaction databases, through Pathway Commons

RNU1-18P interacts with TRIM25 (BioGRID) [PMID 29117863].